interstitial pneumonia
Mus musculus (genes given as human orthologs), Harmonizome dataset MPO Gene-Phenotype Associations

Link: http://www.informatics.jax.org/searches/Phat.cgi?id=MP:0001862
Set type: phenotype
Association: gene-phenotype associations from phenotyping studies of knockout mice
Measurement: association by various assays depending on phenotype

Genes (11):
BSG, CHD2, FASLG, NFKBIZ, PRKDC, PTPN6, RELA, SCARA5, SIRT1, SPTA1, TGFB1
